absent hippocampus stratum oriens
Mus musculus, Mouse Genome Informatics, Mammalian Phenotype annotations of single-gene genotypes

absence of the layer that is part of the CA fields of the hippocampus consisting of a narrow relatively cell free layer located deep to the pyramidal cell layer extending through areas CA1, CA2 and CA3

Identifier: MP:0011155
Parent terms: is a abnormal hippocampus stratum oriens morphology

Genes whose perturbation gives this phenotype (1):
- Pafah1b1 (platelet-activating factor acetylhydrolase, isoform 1b, subunit 1): Pafah1b1<tm1Awb>/Pafah1b1<tm2Awb> PMID:9697693
